# MHC class Ib protein binding, via antigen binding groove (GO:0023030)

Organism: Mus musculus
Source: miEAA, GO Annotations indirect mature

microRNAs (5):
mmu-miR-124-3p, mmu-miR-149-5p, mmu-miR-17-5p, mmu-miR-30e-5p, mmu-miR-34b-5p
